GO term: hydrolase activity, acting on carbon-nitrogen (but not peptide) bonds, in cyclic amidines
Species: Escherichia coli K-12
Database: Gene Ontology annotations
Description: Catalysis of the hydrolysis of any non-peptide carbon-nitrogen bond in a cyclic amidine, a compound of the form R-C(=NH)-NH2.
Identifier: GO:0016814
Parent terms: is a hydrolase activity, acting on carbon-nitrogen (but not peptide) bonds
Child terms with annotated genes: adenine deaminase activity (1); adenosine deaminase activity (3); cytidine deaminase activity (1); cytosine deaminase activity (1); dCTP deaminase activity (1); diaminohydroxyphosphoribosylaminopyrimidine deaminase activity (1); guanine deaminase activity (1); cyclohydrolase activity (5); isoguanine deaminase activity (1); 2'-deoxyadenosine deaminase activity (1)
Aspect: molecular function
Evidence codes: IBA biological aspect of ancestor; IEA electronic annotation

Genes annotated directly (2):
- codA (cytosine/isoguanine deaminase): enables, IEA
- yahJ (amidohydrolase family protein YahJ): enables, IBA

Further genes annotated to more specific terms (13):
- add (adenosine deaminase)
- guaD (guanine deaminase)
- ribA (GTP cyclohydrolase 2)
- folD (bifunctional methylenetetrahydrofolate dehydrogenase/methenyltetrahydrofolate cyclohydrolase)
- folE (GTP cyclohydrolase 1)
- purH (bifunctional AICAR transformylase/IMP cyclohydrolase)
- ribD (fused diaminohydroxyphosphoribosylaminopyrimidine deaminase/5-amino-6-(5-phosphoribosylamino)uracil reductase)
- hisI (putative bifunctional phosphoribosyl-AMP cyclohydrolase/phosphoribosyl-ATP pyrophosphatase)
- tadA (tRNA adenosine(34) deaminase)
- cdd (cytidine/deoxycytidine deaminase)
- adeD (adenine deaminase)
- yfiH (purine nucleoside phosphorylase YfiH)
- dcd (dCTP deaminase)
